Organism: Homo sapiens
Source: Enrichr library Rummagene signatures
Set type: gene sets mined from supplementary tables of open-access papers
Resource: https://rummagene.com/

Labelled down (11):
OTUD7B, PBX1, PIWIL2, PRRC2A, PRRX1, RNF40, SNCA, TGIF2, TRIM32, ZNF207, ZNF880

Set: PMC6547541-13059 2019 1713 MOESM2 ESM.xlsx-Betw DN-Unnamed 92
Study: PMC6547541
